Organism: Homo sapiens
Source: miEAA, GO Annotations indirect mature

microRNAs (470):
hsa-let-7b-5p, hsa-let-7e-5p, hsa-miR-1-3p, hsa-miR-100-5p, hsa-miR-103a-3p, hsa-miR-103b, hsa-miR-106b-5p, hsa-miR-107, hsa-miR-10a-5p, hsa-miR-10b-5p, hsa-miR-1179, hsa-miR-122-5p, hsa-miR-1226-3p, hsa-miR-1226-5p, hsa-miR-1227-3p, hsa-miR-1233-5p, hsa-miR-1238-3p, hsa-miR-124-3p, hsa-miR-1247-3p, hsa-miR-1250-3p, hsa-miR-1252-3p, hsa-miR-1255b-2-3p, hsa-miR-125a-5p, hsa-miR-125b-5p, hsa-miR-126-3p,
hsa-miR-126-5p, hsa-miR-1266-5p, hsa-miR-127-3p, hsa-miR-127-5p, hsa-miR-1272, hsa-miR-1273h-5p, hsa-miR-1277-5p, hsa-miR-128-3p, hsa-miR-1283, hsa-miR-1285-3p, hsa-miR-1289, hsa-miR-129-5p, hsa-miR-1296-3p, hsa-miR-1299, hsa-miR-1304-3p, hsa-miR-1304-5p, hsa-miR-1305, hsa-miR-130b-3p, hsa-miR-132-3p, hsa-miR-133a-3p, hsa-miR-133a-5p, hsa-miR-133b, hsa-miR-1343-5p, hsa-miR-135a-5p, hsa-miR-137-3p,
hsa-miR-138-5p, hsa-miR-139-3p, hsa-miR-139-5p, hsa-miR-140-3p, hsa-miR-140-5p, hsa-miR-142-3p, hsa-miR-143-3p, hsa-miR-145-5p, hsa-miR-148a-3p, hsa-miR-148b-3p, hsa-miR-149-3p, hsa-miR-150-5p, hsa-miR-152-3p, hsa-miR-153-3p, hsa-miR-155-3p, hsa-miR-155-5p, hsa-miR-15a-5p, hsa-miR-15b-5p, hsa-miR-16-5p, hsa-miR-17-5p, hsa-miR-181a-5p, hsa-miR-182-5p, hsa-miR-1827, hsa-miR-187-5p, hsa-miR-18a-5p,
hsa-miR-190a-3p, hsa-miR-1910-3p, hsa-miR-192-5p, hsa-miR-193a-3p, hsa-miR-193b-3p, hsa-miR-195-5p, hsa-miR-196a-5p, hsa-miR-196b-5p, hsa-miR-1972, hsa-miR-202-3p, hsa-miR-203a-3p, hsa-miR-203a-5p, hsa-miR-204-5p, hsa-miR-205-5p, hsa-miR-208a-5p, hsa-miR-208b-5p, hsa-miR-20a-5p, hsa-miR-20b-5p, hsa-miR-21-5p, hsa-miR-211-5p, hsa-miR-214-3p, hsa-miR-215-5p, hsa-miR-216a-3p, hsa-miR-216a-5p, hsa-miR-218-1-3p,
hsa-miR-218-5p, hsa-miR-219a-1-3p, hsa-miR-219b-3p, hsa-miR-22-3p, hsa-miR-221-3p, hsa-miR-222-3p, hsa-miR-2276-3p, hsa-miR-2276-5p, hsa-miR-24-3p, hsa-miR-2467-3p, hsa-miR-26b-5p, hsa-miR-27a-3p, hsa-miR-27b-3p, hsa-miR-2861, hsa-miR-296-3p, hsa-miR-29a-3p, hsa-miR-29b-2-5p, hsa-miR-29b-3p, hsa-miR-29c-3p, hsa-miR-302a-5p, hsa-miR-302c-3p, hsa-miR-302f, hsa-miR-3074-5p, hsa-miR-30a-5p, hsa-miR-30b-3p,
hsa-miR-30b-5p, hsa-miR-30c-1-3p, hsa-miR-30c-2-3p, hsa-miR-30c-5p, hsa-miR-30d-5p, hsa-miR-30e-5p, hsa-miR-3122, hsa-miR-3123, hsa-miR-3126-5p, hsa-miR-3127-3p, hsa-miR-3144-3p, hsa-miR-3148, hsa-miR-3149, hsa-miR-3153, hsa-miR-3158-3p, hsa-miR-3187-3p, hsa-miR-3187-5p, hsa-miR-3190-5p, hsa-miR-3194-3p, hsa-miR-3198, hsa-miR-32-5p, hsa-miR-3201, hsa-miR-3202, hsa-miR-320a-3p, hsa-miR-328-5p,
hsa-miR-329-3p, hsa-miR-331-3p, hsa-miR-335-3p, hsa-miR-335-5p, hsa-miR-338-3p, hsa-miR-34a-5p, hsa-miR-3612, hsa-miR-3617-3p, hsa-miR-362-3p, hsa-miR-3622a-3p, hsa-miR-3622b-3p, hsa-miR-363-3p, hsa-miR-3646, hsa-miR-3672, hsa-miR-3681-3p, hsa-miR-3685, hsa-miR-3689a-3p, hsa-miR-3689b-3p, hsa-miR-3689c, hsa-miR-370-3p, hsa-miR-371a-5p, hsa-miR-371b-5p, hsa-miR-372-5p, hsa-miR-373-5p, hsa-miR-377-3p,
hsa-miR-382-3p, hsa-miR-383-3p, hsa-miR-384, hsa-miR-3913-5p, hsa-miR-3915, hsa-miR-3919, hsa-miR-3921, hsa-miR-3927-3p, hsa-miR-3928-3p, hsa-miR-3929, hsa-miR-3941, hsa-miR-3973, hsa-miR-410-3p, hsa-miR-424-5p, hsa-miR-4253, hsa-miR-4255, hsa-miR-4265, hsa-miR-4266, hsa-miR-4286, hsa-miR-4292, hsa-miR-4294, hsa-miR-4296, hsa-miR-4309, hsa-miR-4322, hsa-miR-4328,
hsa-miR-4433a-3p, hsa-miR-4433b-3p, hsa-miR-4446-5p, hsa-miR-4447, hsa-miR-4455, hsa-miR-4469, hsa-miR-4472, hsa-miR-4476, hsa-miR-4478, hsa-miR-448, hsa-miR-4481, hsa-miR-4484, hsa-miR-4490, hsa-miR-4492, hsa-miR-4493, hsa-miR-4498, hsa-miR-449a, hsa-miR-4505, hsa-miR-450a-1-3p, hsa-miR-4510, hsa-miR-4517, hsa-miR-4518, hsa-miR-451a, hsa-miR-452-5p, hsa-miR-4520-3p,
hsa-miR-4529-5p, hsa-miR-4533, hsa-miR-4534, hsa-miR-4540, hsa-miR-4635, hsa-miR-4639-3p, hsa-miR-4640-3p, hsa-miR-4640-5p, hsa-miR-4645-5p, hsa-miR-4649-3p, hsa-miR-4653-5p, hsa-miR-4673, hsa-miR-4676-3p, hsa-miR-4691-5p, hsa-miR-4694-5p, hsa-miR-4697-3p, hsa-miR-4698, hsa-miR-4708-5p, hsa-miR-4715-3p, hsa-miR-4720-3p, hsa-miR-4726-5p, hsa-miR-4728-5p, hsa-miR-4735-5p, hsa-miR-4738-5p, hsa-miR-4745-5p,
hsa-miR-4747-5p, hsa-miR-4760-3p, hsa-miR-4766-5p, hsa-miR-4768-3p, hsa-miR-4770, hsa-miR-4772-3p, hsa-miR-4774-5p, hsa-miR-4775, hsa-miR-4779, hsa-miR-4782-5p, hsa-miR-4786-5p, hsa-miR-4791, hsa-miR-4794, hsa-miR-4802-3p, hsa-miR-4804-3p, hsa-miR-483-3p, hsa-miR-484, hsa-miR-485-5p, hsa-miR-489-3p, hsa-miR-491-5p, hsa-miR-495-5p, hsa-miR-497-5p, hsa-miR-5001-5p, hsa-miR-5011-5p, hsa-miR-506-3p,
hsa-miR-5089-3p, hsa-miR-516b-5p, hsa-miR-5189-5p, hsa-miR-5196-5p, hsa-miR-519d-3p, hsa-miR-520a-3p, hsa-miR-520d-5p, hsa-miR-520f-3p, hsa-miR-520g-3p, hsa-miR-524-5p, hsa-miR-526b-3p, hsa-miR-539-5p, hsa-miR-543, hsa-miR-544a, hsa-miR-544b, hsa-miR-545-3p, hsa-miR-548aa, hsa-miR-548ac, hsa-miR-548ae-3p, hsa-miR-548ah-3p, hsa-miR-548aj-3p, hsa-miR-548am-3p, hsa-miR-548an, hsa-miR-548ap-3p, hsa-miR-548aq-3p,
hsa-miR-548as-3p, hsa-miR-548at-3p, hsa-miR-548av-5p, hsa-miR-548ay-3p, hsa-miR-548bb-3p, hsa-miR-548d-3p, hsa-miR-548h-3p, hsa-miR-548j-3p, hsa-miR-548k, hsa-miR-548t-3p, hsa-miR-548v, hsa-miR-548x-3p, hsa-miR-548z, hsa-miR-558, hsa-miR-5582-3p, hsa-miR-5583-3p, hsa-miR-5585-3p, hsa-miR-5689, hsa-miR-5691, hsa-miR-5692a, hsa-miR-5692b, hsa-miR-5692c, hsa-miR-5706, hsa-miR-571, hsa-miR-5787,
hsa-miR-584-3p, hsa-miR-590-3p, hsa-miR-591, hsa-miR-603, hsa-miR-605-3p, hsa-miR-6076, hsa-miR-6088, hsa-miR-6089, hsa-miR-609, hsa-miR-612, hsa-miR-6124, hsa-miR-6126, hsa-miR-6127, hsa-miR-6128, hsa-miR-6129, hsa-miR-6130, hsa-miR-6133, hsa-miR-615-3p, hsa-miR-616-5p, hsa-miR-625-3p, hsa-miR-627-3p, hsa-miR-637, hsa-miR-642a-5p, hsa-miR-648, hsa-miR-650,
hsa-miR-6504-3p, hsa-miR-6508-3p, hsa-miR-6511a-5p, hsa-miR-6513-5p, hsa-miR-6514-5p, hsa-miR-655-3p, hsa-miR-656-3p, hsa-miR-661, hsa-miR-664a-5p, hsa-miR-665, hsa-miR-670-3p, hsa-miR-6721-5p, hsa-miR-6728-3p, hsa-miR-6731-5p, hsa-miR-6733-5p, hsa-miR-6734-5p, hsa-miR-6739-5p, hsa-miR-6742-3p, hsa-miR-6749-3p, hsa-miR-6751-5p, hsa-miR-6752-5p, hsa-miR-6756-3p, hsa-miR-6756-5p, hsa-miR-6758-5p, hsa-miR-6765-3p,
hsa-miR-6766-5p, hsa-miR-6768-3p, hsa-miR-6771-3p, hsa-miR-6772-5p, hsa-miR-6778-5p, hsa-miR-6779-5p, hsa-miR-6780a-5p, hsa-miR-6783-5p, hsa-miR-6785-5p, hsa-miR-6788-5p, hsa-miR-6791-5p, hsa-miR-6792-3p, hsa-miR-6794-3p, hsa-miR-6796-3p, hsa-miR-6797-3p, hsa-miR-6798-5p, hsa-miR-6799-5p, hsa-miR-6803-5p, hsa-miR-6805-3p, hsa-miR-6805-5p, hsa-miR-6808-3p, hsa-miR-6809-5p, hsa-miR-6822-3p, hsa-miR-6828-3p, hsa-miR-6831-5p,
hsa-miR-6832-3p, hsa-miR-6834-5p, hsa-miR-6835-5p, hsa-miR-6838-5p, hsa-miR-6842-5p, hsa-miR-6847-5p, hsa-miR-6849-3p, hsa-miR-6852-5p, hsa-miR-6856-5p, hsa-miR-6858-3p, hsa-miR-6860, hsa-miR-6862-5p, hsa-miR-6864-3p, hsa-miR-6871-5p, hsa-miR-6875-5p, hsa-miR-6876-5p, hsa-miR-6878-5p, hsa-miR-6883-5p, hsa-miR-6884-3p, hsa-miR-6884-5p, hsa-miR-6885-5p, hsa-miR-6888-5p, hsa-miR-6892-3p, hsa-miR-6893-3p, hsa-miR-7-1-3p,
hsa-miR-708-5p, hsa-miR-7106-5p, hsa-miR-7110-5p, hsa-miR-7160-5p, hsa-miR-7162-3p, hsa-miR-760, hsa-miR-762, hsa-miR-765, hsa-miR-767-3p, hsa-miR-767-5p, hsa-miR-769-5p, hsa-miR-7843-3p, hsa-miR-7844-5p, hsa-miR-7973, hsa-miR-7977, hsa-miR-8054, hsa-miR-8055, hsa-miR-8057, hsa-miR-8063, hsa-miR-8066, hsa-miR-8080, hsa-miR-8081, hsa-miR-8082, hsa-miR-8085, hsa-miR-8485,
hsa-miR-875-3p, hsa-miR-875-5p, hsa-miR-887-5p, hsa-miR-889-3p, hsa-miR-892b, hsa-miR-892c-3p, hsa-miR-9-3p, hsa-miR-9-5p, hsa-miR-922, hsa-miR-92a-3p, hsa-miR-92b-3p, hsa-miR-93-3p, hsa-miR-93-5p, hsa-miR-939-3p, hsa-miR-939-5p, hsa-miR-942-3p, hsa-miR-9500, hsa-miR-98-5p, hsa-miR-99a-3p, hsa-miR-99b-3p

microRNA set: extracellular matrix disassembly (GO:0022617)
